Organism: Homo sapiens
Source: Probes & Drugs

Targets (4):
- MAPT (microtubule associated protein tau): biochemical pActivity 5.05
- TGR: biochemical pActivity 6.15
- LMNA (lamin A/C): biochemical pActivity 7.6
- TP53 (tumor protein p53): biochemical pActivity 5.2

Compound: PD233125
